Relations of Homo sapiens RPL11 in curated interaction databases, through Pathway Commons (part 2 of 2)

RPL11 interacts with RPL7A (IntAct/BioGRID) [PMID 15047060, 22939629, 25901680, 26344197, 29143818, 33479117 and 3 more]; RPL7L1 (BioGRID) [PMID 33961781]; RPL8 (IntAct/BioGRID) [PMID 22939629, 25901680, 26344197, 29143818, 33479117, 33961781 and 1 more]; RPL9 (IntAct/BioGRID) [PMID 22939629, 25901680, 26344197, 29143818, 33479117, 35271311 and 1 more]; RPL9P7 (IntAct/BioGRID) [PMID 22939629, 25901680, 26344197, 29143818, 33479117, 35271311 and 1 more]; RPL9P8 (IntAct/BioGRID) [PMID 22939629, 25901680, 26344197, 29143818, 33479117, 35271311 and 1 more]; RPLP0 (IntAct/BioGRID) [PMID 15047060, 22939629, 26344197, 33961781, 35271311, 35831314]; RPLP0P6 (BioGRID) [PMID 22939629]; RPLP1 (IntAct/BioGRID) [PMID 15047060, 22939629, 26344197, 35271311, 35831314]; RPLP2 (BioGRID) [PMID 26344197, 33961781, 35271311, 35831314]; RPS10 (IntAct/BioGRID) [PMID 15047060, 22939629, 25901680, 26344197, 29143818]; RPS11 (IntAct/BioGRID) [PMID 22939629, 25901680, 26344197, 29143818, 35271311]; RPS12 (IntAct/BioGRID) [PMID 15047060, 22939629, 26344197, 29143818]; RPS13 (IntAct/BioGRID) [PMID 15047060, 22939629, 25901680, 26344197, 29143818, 33961781 and 1 more]; RPS14 (IntAct/BioGRID) [PMID 22939629, 25901680, 26344197, 29143818]; RPS15 (IntAct/BioGRID) [PMID 25901680, 26344197, 29143818, 35271311]; RPS15A (IntAct/BioGRID) [PMID 22939629, 25901680, 26344197, 29143818, 35271311]; RPS16 (IntAct/BioGRID) [PMID 22939629, 25901680, 26344197, 29143818, 35271311]; RPS17 (IntAct) [PMID 25901680, 29143818]; RPS18 (IntAct/BioGRID) [PMID 15047060, 25901680, 26344197, 29143818, 35271311]; RPS19 (IntAct/BioGRID) [PMID 15047060, 22939629, 25901680, 26344197, 29143818, 35271311]; RPS2 (IntAct/BioGRID) [PMID 22939629, 25901680, 26344197, 29143818, 35271311]; RPS20 (IntAct/BioGRID) [PMID 22939629, 25901680, 26344197, 29143818, 35271311]; RPS21 (IntAct/BioGRID) [PMID 22939629, 25901680, 29143818, 35271311]; RPS23 (IntAct/BioGRID) [PMID 22939629, 25901680, 26344197, 29143818, 35271311].
RPL11 interacts with RPS24 (IntAct/BioGRID) [PMID 15047060, 22939629, 25901680, 29143818, 35271311]; RPS25 (IntAct/BioGRID) [PMID 22939629, 25901680, 26344197, 29143818, 35271311, 35831314]; RPS26 (IntAct/BioGRID) [PMID 22939629, 25901680, 26344197, 29143818, 35271311]; RPS27 (IntAct/BioGRID) [PMID 25901680, 26344197, 29143818]; RPS27A (IntAct/BioGRID) [PMID 22939629, 25901680, 29143818, 35073964]; RPS27L (BioGRID) [PMID 22939629, 35271311]; RPS28 (IntAct/BioGRID) [PMID 22939629, 25901680, 29143818, 35271311]; RPS29 (IntAct) [PMID 25901680, 29143818]; RPS3 (IntAct/BioGRID) [PMID 22939629, 25901680, 26344197, 29143818, 35271311]; RPS3A (IntAct/BioGRID) [PMID 15047060, 22939629, 25901680, 26344197, 29143818, 33961781 and 1 more]; RPS4X (IntAct/BioGRID) [PMID 15047060, 22939629, 25901680, 26344197, 29143818, 35271311]; RPS5 (IntAct/BioGRID) [PMID 22939629, 25901680, 26344197, 29143818, 35271311]; RPS6 (IntAct/BioGRID) [PMID 22939629, 25901680, 26344197, 29143818, 29568061, 33961781 and 1 more]; RPS6KB2 (BioGRID) [PMID 30320934]; RPS7 (IntAct/BioGRID) [PMID 15047060, 22939629, 25901680, 26344197, 29143818, 35271311]; RPS8 (IntAct/BioGRID) [PMID 15047060, 22939629, 25901680, 26344197, 29143818, 35271311]; RPS9 (IntAct/BioGRID) [PMID 15047060, 22939629, 25901680, 26344197, 29143818]; RPSA (IntAct/BioGRID) [PMID 15047060, 22939629, 25901680, 26344197, 29143818, 35271311]; RRP15 (BioGRID) [PMID 33961781]; RRP1B (IntAct/BioGRID) [PMID 20926688, 33961781]; RRP8 (BioGRID) [PMID 33961781]; RRS1 (BioGRID) [PMID 22939629, 26344197, 33961781]; RSBN1 (BioGRID) [PMID 33961781]; RSBN1L (BioGRID) [PMID 35271311]; RSL1D1 (BioGRID) [PMID 33961781].
RPL11 interacts with RSL24D1 (BioGRID) [PMID 33961781]; RSRC1 (BioGRID) [PMID 35271311]; RUFY1 (BioGRID) [PMID 36282215]; S100A9 (IntAct) [PMID 28152021]; SBDS (BioGRID) [PMID 35271311]; SDAD1 (BioGRID) [PMID 33961781, 35271311]; SEC61B (BioGRID) [PMID 35271311]; SENP1 (BioGRID) [PMID 30024791]; SENP8 (IntAct) [PMID 18274552]; SERBP1 (BioGRID) [PMID 35271311]; SETDB1 (IntAct) [PMID 32814053]; SIN3A (BioGRID) [PMID 35831314]; SLC25A5 (BioGRID) [PMID 22939629]; SMC1A (BioGRID) [PMID 31010829]; SMC3 (BioGRID) [PMID 31010829]; SMU1 (BioGRID) [PMID 37689310]; SNAI1 (BioGRID) [PMID 29331416]; SNCA (BioGRID) [PMID 36634849]; SNIP1 (BioGRID) [PMID 30404004]; SNRNP200 (BioGRID) [PMID 35831314]; SNRNP70 (BioGRID) [PMID 29802200]; SNU13 (BioGRID) [PMID 22939629, 26344197]; SOX2 (BioGRID) [PMID 21280222]; SPDL1 (BioGRID) [PMID 30258100]; SPOP (BioGRID) [PMID 32905556].
RPL11 interacts with SPRTN (BioGRID) [PMID 33567341]; SRP19 (BioGRID) [PMID 35271311]; SRP68 (BioGRID) [PMID 33961781, 35271311]; SRP72 (BioGRID) [PMID 33961781, 35271311]; SRP9 (BioGRID) [PMID 35271311]; SRPK2 (BioGRID) [PMID 33961781]; SRSF5 (BioGRID) [PMID 33961781]; SRSF6 (BioGRID) [PMID 35271311]; SRSF7 (BioGRID) [PMID 35831314]; SSB (BioGRID) [PMID 35271311]; SSBP1 (BioGRID) [PMID 35073964]; SSR1 (BioGRID) [PMID 35271311]; SSRP1 (IntAct/BioGRID) [PMID 15047060, 35271311]; STAG2 (BioGRID) [PMID 31010829]; STAT3 (BioGRID) [PMID 21988832]; STAU1 (BioGRID) [PMID 30948266, 33961781, 35271311]; SUB1 (BioGRID) [PMID 35073964, 35271311]; SUPT16H (BioGRID) [PMID 35271311]; SURF2 (IntAct/BioGRID) [PMID 26186194, 28514442, 33961781, 35271311]; SURF6 (BioGRID) [PMID 33961781]; TAF1 (BIND) [PMID 12808131]; TAF1C (BioGRID) [PMID 33961781]; TAF1D (BioGRID) [PMID 33961781]; TARDBP (BioGRID) [PMID 20020773]; TBK1 (IntAct) [PMID 14743216].
RPL11 interacts with TCOF1 (BioGRID) [PMID 35831314]; TENT4B (BioGRID) [PMID 33961781]; TFCP2 (BioGRID) [PMID 31501420]; TGFB1 (BioGRID) [PMID 27684187]; THRAP3 (BioGRID) [PMID 35831314]; TIGAR (IntAct/BioGRID) [PMID 21988832]; TIPARP (IntAct/BioGRID) [PMID 30021884]; TLE2 (BioGRID) [PMID 37689310]; TNF (BioGRID) [PMID 27545878]; TNPO1 (IntAct/BioGRID) [PMID 15047060, 35831314]; TNPO2 (BioGRID) [PMID 35831314]; TOMM22 (BioGRID) [PMID 35073964]; TOP2A (BioGRID) [PMID 35271311]; TP53 (BioGRID) [PMID 14612427, 15308643, 22467867, 23169665, 23443559, 31152661 and 1 more]; TP73 (BioGRID) [PMID 25301064]; TRIM25 (BioGRID) [PMID 29117863]; TRIM31 (BioGRID) [PMID 34650049]; TRIM37 (BioGRID) [PMID 33194618]; TRIM56 (BioGRID) [PMID 33961781]; TRIM67 (BioGRID) [PMID 36215168]; TRIP12 (BioGRID) [PMID 33961781]; TRMT112 (BioGRID) [PMID 35073964]; TRMT1L (BioGRID) [PMID 35271311]; TTBK1 (BioGRID) [PMID 35073964]; TTF1 (BioGRID) [PMID 33961781].
RPL11 interacts with TUBA1A (IntAct) [PMID 15047060]; TUBB (IntAct) [PMID 15047060]; TUBB4B (BioGRID) [PMID 35831314]; TUBGCP2 (BioGRID) [PMID 23443559]; TUBGCP3 (BioGRID) [PMID 23443559]; TUFM (BioGRID) [PMID 22939629]; UBA52 (IntAct) [PMID 25901680, 29143818, 33479117]; UBB (IntAct) [PMID 15047060]; UBE2I (BioGRID) [PMID 30024791]; UBE2O (BioGRID) [PMID 36273042]; UBL4A (BioGRID) [PMID 23246001]; UFL1 (BioGRID) [PMID 32807901]; UFM1 (BioGRID) [PMID 35271311]; UPF1 (IntAct/BioGRID) [PMID 19417104]; UQCRB (BioGRID) [PMID 22939629]; USP14 (BioGRID) [PMID 30425250]; USP42 (BioGRID) [PMID 33961781]; USP47 (BioGRID) [PMID 35205710]; UTP23 (BioGRID) [PMID 33961781]; UTP3 (BioGRID) [PMID 33961781]; VCAM1 (IntAct/BioGRID) [PMID 19738201, 22623428]; VDAC1 (IntAct) [PMID 15047060]; VDAC2 (IntAct) [PMID 15047060]; VDAC3 (IntAct) [PMID 15047060]; VHL (BioGRID) [PMID 23612971].
RPL11 interacts with VIM (IntAct) [PMID 15047060]; VRK1 (BioGRID) [PMID 28927264]; VRK3 (BioGRID) [PMID 28927264]; WAPL (BioGRID) [PMID 31010829]; WDR74 (BioGRID) [PMID 33961781]; WWP1 (BioGRID) [PMID 29635000]; WWP2 (BioGRID) [PMID 31048545]; YAF2 (BioGRID) [PMID 27684187]; YAP1 (BioGRID) [PMID 27684187, 31501420]; YBX1 (IntAct) [PMID 15047060]; YWHAG (IntAct) [PMID 32814053]; ZBTB1 (BioGRID) [PMID 24657165]; ZBTB10 (BioGRID) [PMID 33961781]; ZBTB11 (BioGRID) [PMID 33961781]; ZBTB2 (BioGRID) [PMID 33301849]; ZC3H18 (IntAct/BioGRID) [PMID 29298432]; ZC3HAV1 (BioGRID) [PMID 33961781]; ZCCHC17 (BioGRID) [PMID 35271311]; ZCCHC7 (BioGRID) [PMID 33961781]; ZFP36L2 (BioGRID) [PMID 29449217]; ZFR (BioGRID) [PMID 33961781]; ZNF184 (BioGRID) [PMID 33961781]; ZNF346 (BioGRID) [PMID 33961781]; ZNF354A (BioGRID) [PMID 33961781]; ZNF48 (BioGRID) [PMID 33961781].
RPL11 interacts with ZNF512 (BioGRID) [PMID 33961781]; ZNF574 (BioGRID) [PMID 33961781]; ZNF618 (BioGRID) [PMID 27129234]; ZNF622 (BioGRID) [PMID 35271311]; ZNF668 (BioGRID) [PMID 33961781]; ZNF689 (BioGRID) [PMID 33961781]; ZNF724 (BioGRID) [PMID 33961781]; ZNF768 (BioGRID) [PMID 33961781]; ZNF770 (BioGRID) [PMID 33961781]; ZNF771 (BioGRID) [PMID 33961781]; ZNF888 (BioGRID) [PMID 33961781]; ZRANB1 (BioGRID) [PMID 35944360].
RPL11 is in a complex with ACTA2 (CORUM) [PMID 12777385]; ACTG2 (CORUM) [PMID 12777385]; BRIX1 (CORUM) [PMID 12777385]; DDX21 (CORUM) [PMID 12777385]; DHX9 (CORUM) [PMID 12777385]; DICER1 (CORUM) [PMID 17507929]; EBNA1BP2 (CORUM) [PMID 12777385]; EEF1A1 (CORUM) [PMID 12777385]; EEF2 (CORUM) [PMID 12777385]; EIF6 (CORUM) [PMID 17507929]; FAU (CORUM) [PMID 14681386]; FBL (CORUM) [PMID 12777385]; GNL3 (CORUM) [PMID 12777385]; H1-10 (CORUM) [PMID 12777385]; H1-3 (CORUM) [PMID 12777385]; H2BC14 (CORUM) [PMID 12777385]; HNRNPA1 (CORUM) [PMID 12777385]; HNRNPM (CORUM) [PMID 12777385]; HNRNPU (CORUM) [PMID 12777385]; IGF2BP1 (CORUM) [PMID 12777385]; ILF2 (CORUM) [PMID 12777385]; ILF3 (CORUM) [PMID 12777385]; LUC7L2 (CORUM) [PMID 12777385]; LYAR (CORUM) [PMID 12777385]; MOV10 (CORUM) [PMID 17507929].
RPL11 is in a complex with MYBBP1A (CORUM) [PMID 12777385]; NAP1L1 (CORUM) [PMID 12777385]; NCL (CORUM) [PMID 12777385]; NOLC1 (CORUM) [PMID 12777385]; NOP56 (CORUM) [PMID 12777385]; NOP58 (CORUM) [PMID 12777385]; NPM1 (CORUM) [PMID 12777385]; PWP1 (CORUM) [PMID 12777385]; RBM28 (CORUM) [PMID 12777385]; RNA28S5 (IntAct) [PMID 14681455, 25901680, 26684695, 30075139, 34081545, 36517592]; RNA5-8S5 (IntAct) [PMID 14681455, 25901680, 26684695, 30075139, 34081545, 36517592]; RNA5S17 (IntAct) [PMID 14681455, 25901680, 26684695, 30075139, 34081545, 36517592]; RPL10 (IntAct/CORUM) [PMID 12777385, 14681386, 14681455, 25901680, 26684695, 30075139 and 2 more]; RPL10A (IntAct/CORUM) [PMID 12777385, 14681386, 14681455, 17507929, 25901680, 26684695 and 3 more]; RPL10L (IntAct) [PMID 14681455, 25901680, 30075139]; RPL12 (IntAct/CORUM) [PMID 12777385, 14681386, 14681455, 17507929, 25901680, 26684695 and 3 more]; RPL13 (IntAct/CORUM) [PMID 12777385, 14681386, 14681455, 17507929, 25901680, 26684695 and 3 more]; RPL13A (IntAct/CORUM) [PMID 12777385, 14681386, 14681455, 25901680, 26684695, 30075139 and 2 more]; RPL14 (IntAct/CORUM) [PMID 12777385, 14681386, 14681455, 17507929, 25901680, 26684695 and 3 more]; RPL15 (IntAct/CORUM) [PMID 12777385, 14681386, 14681455, 17507929, 25901680, 26684695 and 3 more]; RPL17 (IntAct/CORUM) [PMID 12777385, 14681386, 14681455, 25901680, 26684695, 30075139 and 2 more]; RPL18 (IntAct/CORUM) [PMID 12777385, 14681386, 14681455, 25901680, 26684695, 30075139 and 2 more]; RPL18A (IntAct/CORUM) [PMID 12777385, 14681386, 14681455, 17507929, 25901680, 26684695 and 3 more]; RPL19 (IntAct/CORUM) [PMID 12777385, 14681386, 14681455, 17507929, 25901680, 26684695 and 3 more]; RPL21 (IntAct/CORUM) [PMID 12777385, 14681386, 14681455, 17507929, 25901680, 26684695 and 3 more].
RPL11 is in a complex with RPL22 (CORUM) [PMID 12777385, 14681386]; RPL23 (IntAct/CORUM) [PMID 12777385, 14681386, 14681455, 25901680, 26684695, 30075139 and 2 more]; RPL23A (IntAct/CORUM) [PMID 12777385, 14681386, 14681455, 25901680, 26684695, 30075139 and 2 more]; RPL24 (IntAct/CORUM) [PMID 12777385, 14681386, 14681455, 25901680, 26684695, 30075139 and 2 more]; RPL26 (CORUM) [PMID 12777385, 14681386]; RPL27 (IntAct/CORUM) [PMID 12777385, 14681386, 14681455, 17507929, 25901680, 26684695 and 3 more]; RPL27A (IntAct/CORUM) [PMID 12777385, 14681386, 14681455, 25901680, 26684695, 30075139 and 2 more]; RPL28 (IntAct/CORUM) [PMID 12777385, 14681386, 14681455, 17507929, 25901680, 26684695 and 3 more]; RPL29 (IntAct/CORUM) [PMID 12777385, 14681386, 14681455, 25901680, 26684695, 30075139 and 2 more]; RPL3 (IntAct/CORUM) [PMID 12777385, 14681386, 14681455, 25901680, 30075139]; RPL30 (IntAct/CORUM) [PMID 12777385, 14681386, 14681455, 17507929, 25901680, 26684695 and 3 more]; RPL31 (IntAct/CORUM) [PMID 12777385, 14681386, 14681455, 25901680, 26684695, 30075139 and 2 more]; RPL32 (IntAct/CORUM) [PMID 12777385, 14681386, 14681455, 17507929, 25901680, 26684695 and 3 more]; RPL34 (IntAct/CORUM) [PMID 14681386, 14681455, 17507929, 25901680, 26684695, 30075139 and 2 more]; RPL35 (IntAct/CORUM) [PMID 12777385, 14681386, 14681455, 25901680, 26684695, 30075139 and 2 more]; RPL35A (IntAct/CORUM) [PMID 12777385, 14681386, 14681455, 17507929, 25901680, 26684695 and 3 more]; RPL36 (IntAct/CORUM) [PMID 12777385, 14681386, 14681455, 17507929, 25901680, 26684695 and 3 more]; RPL36A (IntAct/CORUM) [PMID 12777385, 14681386, 14681455, 25901680, 26684695, 30075139 and 2 more]; RPL37 (IntAct/CORUM) [PMID 14681386, 14681455, 25901680, 26684695, 30075139, 34081545 and 1 more]; RPL37A (IntAct/CORUM) [PMID 12777385, 14681386, 14681455, 17507929, 25901680, 26684695 and 3 more]; RPL38 (IntAct/CORUM) [PMID 14681386, 14681455, 25901680, 26684695, 30075139, 34081545 and 1 more]; RPL39 (IntAct/CORUM) [PMID 12777385, 14681386, 14681455, 25901680, 26684695, 30075139 and 2 more]; RPL39L (IntAct) [PMID 14681455, 25901680, 30075139]; RPL3L (IntAct) [PMID 14681455, 25901680, 26684695, 30075139, 34081545, 36517592]; RPL4 (IntAct/CORUM) [PMID 12777385, 14681386, 14681455, 25901680, 26684695, 30075139 and 2 more].
RPL11 is in a complex with RPL41 (IntAct/CORUM) [PMID 14681386, 14681455, 25901680, 26684695, 30075139, 34081545 and 1 more]; RPL5 (IntAct/CORUM) [PMID 12777385, 14681386, 14681455, 25901680, 26684695, 30075139 and 2 more]; RPL6 (IntAct/CORUM) [PMID 12777385, 14681386, 14681455, 25901680, 26684695, 30075139 and 2 more]; RPL7 (IntAct/CORUM) [PMID 12777385, 14681386, 14681455, 17507929, 25901680, 26684695 and 3 more]; RPL7A (IntAct/CORUM) [PMID 12777385, 14681386, 14681455, 17507929, 25901680, 26684695 and 3 more]; RPL8 (IntAct/CORUM) [PMID 12777385, 14681386, 14681455, 25901680, 26684695, 30075139 and 2 more]; RPL9 (IntAct/CORUM) [PMID 12777385, 14681386, 14681455, 25901680, 26684695, 30075139 and 2 more]; RPL9P7 (IntAct/CORUM) [PMID 12777385, 14681386, 14681455, 25901680, 26684695, 30075139 and 2 more]; RPL9P8 (IntAct/CORUM) [PMID 12777385, 14681386, 14681455, 25901680, 26684695, 30075139 and 2 more]; RPLP0 (IntAct/CORUM) [PMID 12777385, 14681386, 14681455, 25901680, 26684695, 30075139 and 2 more]; RPLP1 (IntAct/CORUM) [PMID 12777385, 14681386, 14681455, 17507929, 25901680, 26684695 and 3 more]; RPLP2 (IntAct/CORUM) [PMID 12777385, 14681386, 14681455, 17507929, 25901680, 26684695 and 3 more]; RPS10 (CORUM) [PMID 14681386]; RPS11 (CORUM) [PMID 12777385, 14681386]; RPS12 (CORUM) [PMID 12777385, 14681386]; RPS13 (CORUM) [PMID 12777385, 14681386]; RPS14 (CORUM) [PMID 12777385, 14681386]; RPS15 (CORUM) [PMID 12777385, 14681386]; RPS15A (CORUM) [PMID 12777385, 14681386]; RPS16 (CORUM) [PMID 12777385, 14681386]; RPS17 (CORUM) [PMID 12777385, 14681386]; RPS18 (CORUM) [PMID 12777385, 14681386]; RPS19 (CORUM) [PMID 14681386]; RPS2 (CORUM) [PMID 12777385, 14681386]; RPS20 (CORUM) [PMID 14681386].
RPL11 is in a complex with RPS21 (CORUM) [PMID 14681386]; RPS23 (CORUM) [PMID 12777385, 14681386]; RPS24 (CORUM) [PMID 12777385, 14681386]; RPS25 (CORUM) [PMID 14681386]; RPS26 (CORUM) [PMID 14681386]; RPS27 (CORUM) [PMID 14681386]; RPS27A (CORUM) [PMID 14681386]; RPS28 (CORUM) [PMID 14681386]; RPS29 (CORUM) [PMID 12777385, 14681386]; RPS3 (CORUM) [PMID 14681386]; RPS3A (CORUM) [PMID 12777385, 14681386]; RPS4X (CORUM) [PMID 14681386]; RPS4Y1 (CORUM) [PMID 14681386]; RPS5 (CORUM) [PMID 14681386]; RPS6 (CORUM) [PMID 12777385, 14681386]; RPS7 (CORUM) [PMID 12777385, 14681386]; RPS8 (CORUM) [PMID 12777385, 14681386]; RPS9 (CORUM) [PMID 12777385, 14681386]; RPSA (CORUM) [PMID 14681386]; RSL1D1 (CORUM) [PMID 12777385]; RSL24D1 (CORUM) [PMID 17507929]; SCYL2 (CORUM) [PMID 12777385]; SLC25A5 (CORUM) [PMID 12777385]; SNU13 (CORUM) [PMID 12777385]; SRP14 (CORUM) [PMID 12777385].
RPL11 is in a complex with SRPK1 (CORUM) [PMID 12777385]; TCOF1 (CORUM) [PMID 12777385]; TOP1 (CORUM) [PMID 12777385]; TUBA1A (CORUM) [PMID 12777385]; TUBB1 (CORUM) [PMID 12777385]; TUFM (CORUM) [PMID 12777385]; U2AF1 (CORUM) [PMID 12777385]; U2AF2 (CORUM) [PMID 12777385]; UBA52 (IntAct/CORUM) [PMID 14681386, 14681455, 25901680, 26684695, 30075139, 34081545 and 1 more]; YBX1 (CORUM) [PMID 12777385].